TP63-22573176-HFKS-HUMAN (part 2 of 2)
Homo sapiens, Harmonizome dataset ChEA Transcription Factor Binding Site Profiles

Study: PMID:22573176
Set type: transcription factor binding site profile
Association: gene-transcription factor binding site profile associations from low-throughput or high-throughput transcription factor functional studies
Measurement: association by data aggregation

Genes, continued:
C1orf50, RNF141, GTF2IRD1, DHX8, CCDC6, KCNQ1, FCHSD1, ABR, STK3, NFE2L1, COL21A1, SPTSSB, VGLL4, RNF19B, CERS3, DENND3, ITPRIPL2, ITGA2B, PCDHGB4, SRF, RAB11FIP3, ATP11B, FAN1, NFASC, UBXN11,
LRP10, FAM185A, HELZ2, KRT34, LFNG, DENND2A, SLC38A8, CFAP251, LDLRAD3, RASL10A, ITGA5, FGFR3, OLR1, CASTOR2, EMP2, SURF4, DPH5, MYT1, RBPMS, GGT1, EXD3, RBP2, RPL8, LOC202181, GJB5,
CRIP3, FXR2, CMSS1, ZFP91, AKNAD1, PROCR, CASP3, LNX1, SLCO2B1, WWOX, AAMP, EDNRA, ARHGAP5, APRT, CYB5R3, ZWILCH, EMG1, AKR1C6P, MIR181B1, CSF1, RAC3, LRBA, TEDC2, CRAT, ADARB1,
PHF7, UBR1, NECAB2, TMEM127, CCDC18, CSNK1G1, VEGFC, USH1G, BICD2, ACOT11, PEA15, RANBP10, MEGF6, UBE3C, MIGA2, KIF5B, NCOR1, DMRTB1, UGT1A9, FOXQ1, ABCD1, ZNF576, UGT1A6, ERAP1, SOBP,
SLC46A1, ABLIM1, ELP3, TEX26, DNAAF19, DGKQ, SETD7, CASP2, NOP16, CNTNAP1, MMP28, SLC25A29, PTTG1, CAPN7, TPPP3, LSM14B, MGAT4C, RTL5, EHD3, BAG3, GPR15LG, TAS1R1, GPC5, ANKRD46, CCDC34,
INPP1, SHROOM2, TH, TRIM72, METTL21C, ACTMAP, NTN4, UHRF1, CD99, HNRNPA1L2, GRB2, MPDU1, BOC, LRRN2, MYBPHL, POLDIP3, MAP3K6, PLIN4, LRRC75B, INSC, XIST, FABP3, KCNK10, WWC3, RPL23AP64,
ZNF775, RIN3, ZNF57, CLDN11, EIF4A1, LYRM9, TEAD2, CC2D1B, SPRING1, POGLUT1, GRP, RALGDS, KHK, MIR570, ABCC2, PUM2, CTIF, SNORD125, DOLPP1, FMO1, KRTAP17-1, RABGAP1L, LMOD2, IL13RA2, MLF2,
TBC1D24, LRP5, ANXA1, CNN3, IZUMO1, CPSF1, IFNG, C1QBP, FXYD6, CEACAM20, TXNRD2, BTN3A3, SLC12A3, TMEM43, CEMIP, CADPS2, ZNF345, SNORA36C, TACR2, ULBP1, RFX2, BRMS1L, AGO4, ANPEP, CHAT,
MED15, JUP, CAPN11, SSUH2, SHLD2, PPARA, SNORD124, RCN3, KIAA0930, CPLX2, AGBL1, RAB26, EXOC1, UQCRHL, GAK, ASB6, NDUFAF6, HSF5, FNDC11, KIAA0753, RMDN1, GATD3, MAP3K7CL, SPRR2G, CHRM5,
PRORP, PLA2G6, ANKMY2, LLGL2, GNPDA2, ARHGAP32, P2RX1, IDH3G, ADAMTS3, PEX10, MCU, FGF9, PLEKHO2, NR2F6, DHRS9, SMAD7, HPCAL1, SLC25A43, HTRA1, MIR3126, CPNE7, FGF21, EPHX2, ALDH1A2, SH3BGRL3,
DYNLT2B, PRR5L, ZNF304, SCPEP1, ARHGEF5, EDC4, ARHGEF10L, FAM184A, PDCL3, GALNT14, PHLPP1, CCDC63, ADGRV1, H1-10, FJX1, USP2, HP1BP3, MIR200A, SNORD21, GTF2IP1, TSSK1B, DHRS13, PGAP6, SMG5, CLMB,
CCT6A, HCG26, NKIRAS2, SMYD4, TSHZ3, WDR1, TRAF7, HSBP1L1, BDNF, WEE2, LAMC1, NUTF2, SLED1, ABHD2, AZIN2, KLHL2, SZRD1, DOCK6, RIMKLB, INAVA, HSD17B12, FTH1P3, SAFB2, SLC24A2, HAS1,
DNMT1, HECTD4, ALMS1, GRM8, MRPL52, MIR585, SCNN1B, MATN2, SLC25A31, BRWD1, GPR137, PAM16, SOCS3, FKBP1B, CAPZB, LOC442497, ATG2B, BLNK, SCARB1, PROS1, KANK2, ORC1, TINAGL1, PLPP5, COMMD5,
SLC49A3, SSH2, CHD6, SCD5, SLC14A1, HMGCS2, MED22, PEX1, ZDHHC3, LOC644145, TAF11, SLC22A3, MIR4310, CHST15, NBPF3, AKNA, DENND2B, PRRC2B, PTK7, SCAMP5, UQCRC1, NAT8, ESRP2, FOXN1, RPS15,
STOX2, LSMEM2, CACNA1G, MLH3, TNRC6B, OSBPL10, CEBPA, SPDYE2B, LRRK1, TMEM45A, GALNT10, TEX13B, IL2RB, CAPN1, HOMER3, ETNK1, TIMM44, FAM25G, CD177, PCDHGC3, UBE2G1, SNORD60, PLOD3, ITPKC, SRP68,
CALML6, HJURP, PRKD2, CCPG1, RNF130, MUSK, FGF14, EEFSEC, UBR4, BCCIP, ARHGEF37, KICS2, PPP4R1L, BICDL1, CDC42EP1, TOLLIP, FBLN1, BLTP3A, ZNF77, PFDN1, TP53AIP1, INKA2, ANXA3, TMEM184A, NKAPP1,
CDH22, MIR4309, PCDHGC5, PSG11, KCNH2, PTDSS2, FOXD3, ATPAF1, SMUG1, SPRY4, HDLBP, TMEM105, NUP93, PTPRB, AXIN1, TMEM254, TBL3, FAM234B, FAM53A, MMP14, CREB1, COG1, FGFBP1, PMEPA1, TWSG1,
LY6D, ZNF652, SLC25A33, CACNB4, KREMEN1, PNMA8A, CPN2, NGFR, GGA2, EIF2S1, USP48, KNSTRN, XRN2, SAXO5, PLPPR1, RHPN1-AS1, EIF3G, KRT15, FAM181A, ZNF750, ERO1B, TLE4, EPB42, CDIP1, DMBX1,
ADCK5, AKAP12, RFTN1, COL26A1, TSKS, ATP5ME, BZW2, PCDHGA2, RCOR3, PSMA6, CNOT4, ENTPD8, AK4, TNNT2, TRIM71, CHCHD6, LOC400927, LINC01588, ITGB3BP, DUOX1, AP4E1, STK39, IRGQ, GRHL3, CENATAC,
NUCKS1, FABP5, KCTD12, PKM, NIPSNAP2, ECT2L, PACS1, ITGA11, GLOD4, PARP6, MIR1244-2, LRIG1, RHOB, N4BP2L1, RHPN1, SLC22A15, TMBIM1, UBE3B, ARMC7, TLK1, CATSPER1, PRR7, CNTLN, SYVN1, RHBDD1,
PNOC, GKN2, EPB41L3, ATP6V1C2, JMJD7, TNXA, NRBF2, PEX26, SPATA33, TBC1D29P, FKBP14, BASP1-AS1, IKZF1, FCGR2B, EPHA3, PLEK2, EP400, EFHD2, RAP1GAP, RNU5D-1, TTBK1, MIR611, ZCCHC14, PPP2R5C, HNRNPA1P10,
MIR24-1, BAD, TARDBP, GSTA1, DNASE1L3, FAABTP, OSTF1, ZNF655, RBKS, LGR4, ZNF30, PHF21A, SNORA5B, TMEM40, AKR1A1, OSBPL8, CARINH, ARHGAP5-AS1, HBE1, LCE1A, HULC, PGAP1, DTX2, SH3GLB2, LINC01587,
ETV4, SYT9, LOC407835, ATP8B3, COLEC11, LOC652276, S100A10, KCNG1, PPFIBP2, RIIAD1, MXD1, MEIS1, FOXH1, USF1, DLX1, PTGER4, MIR1238, ARHGEF18, MAS1, CNN2, CAMP, KLC1, GBX1, INTS9, POLR1C,
ZNF704, ABCD3, ELOVL6, MT3, GSTA5, PPP1R18, MST1L, MGAT1, LRRFIP1, MYL12B, SUGP2, TCF4, GH1, TEF, KRT2, ABCA1, VWA3B, ZSCAN21, NDUFV1, ADISSP, TEAD1, CYB5R5, WDR59, UBFD1, CBLC,
LRCH3, CFAP161, TNRC6A, ZNF581, VIPR1, IFIT3, ESRRB, CSNK1E, KDM3A, LOC145783, PLEKHA8, NLRC4, TJAP1, MEIS2, KIF26B, DSCAM, TM4SF19, RPL39, INPP5D, THAP7, TNFAIP2, FERRY3, ADGRG3, LY86-AS1, EZH2,
RETREG3, HDGFL2, PEX11G, POLL, NIPAL4, DKKL1, GATA4, SKP2, PTPRE, BAALC-AS2, ARK2C, PLXNC1, SYP, MIR320E, RBM20, DPF1, MAP7D2, ATXN7L1, G0S2, SERPINF1, DDX1, CTSK, ITPK1, PTTG1IP, SRGAP2,
SERPINA10, MIR564, CCRL2, RND1, HOXD10, MIR3165, UTS2R, SPAG8, BACH2, KRABD3, LOC284648, NXPH4, SSPN, SAV1, RAB38, NAA38, ARHGAP35, ANTXR1, FPR1, APCDD1L, PRDM11, TLN2, BIK, LRTM3, NINL,
ZNF767P, TNFSF9, TTYH3, ACTRT3, SNCG, LOC100288842, TSPAN7, SMG9, KPLCE, BCHE, TNKS2, YWHAG, POGLUT3, NAGLU, DNAH9, BNC1, SPG7, DLEU2L, NSMF, LDAH, ENAH, ATL2, GPX2, PCGF3, INPP5J,
PRTN3, EFCAB7, ZNF408, UNC5CL, MAFK, C4B, CCDC85C, RPS7, NAV1, H1-9P, ZNF606, FAM106A, C4orf51, LOC644961, DHRS12, DNAJB12, URB1-DT, PARVG, CCL15, PCDH12, FANCE, STARD6, CAPN8, MIR141, TMEM63B,
MAP3K4, TRIO, DEPDC1B, MCM5, PRSS50, PDPN, IDI2-AS1, CERS4, TGM4, TUBG2, LTB4R2, CRYL1, PCDHGC4, CEP57L1, CACNA2D3, RNF43, PDZD2, RGS3, LOC284344, TK1, WHRN, PRKAR1A, ABHD6, TMEM245, MBD2,
CDS1, ZNF385A, GOLPH3L, ZNF213, NCAPH2, SCO2, FGF11, NT5C3B, TSHB, GALT, XRCC6, ANO4, IFNGR2, CFLAR, KLRG2, PIWIL3, TIMM22, KLHL21, DAW1, DOCK3, MCRIP1, CXCL2, YKT6, MRM3, ZAP70,
PLCG1, MTO1, SHC1, GTF2H2, CLYBL, MYH3, MIR429, DOCK8, KCNJ6, CTNNA1, STAM2, NBR2, ZNF462, LRRC15, GLTP, PLEKHA2, SLC22A13, CCL11, NCF1C, PTCD1, TMEM255A, SPAM1, SLC17A8, FAM171A2, CPT1A,
SPATA31F1, SLC37A2, GUCY1B2, LSM1, GSTZ1, DNAJC7, SLC28A3, AGER, AK8, RMC1, OTOP3, PGBD2, CLXN, SOWAHC, GRHL2, KRTAP5-5, CATSPER2, KLHL31, LOC283299, RNASEH1, ITGB2, PRR14L, PDIA3P1, LRP11, TBCD,
EXOC3L2, DDR1, DTX4, POLRMT, THRSP, SLAMF6, FOXP4, DPEP1, DUOXA1, SERINC2, DCAF8, TIPARP, MIR4257, PXT1, CYREN, STRC, CMTM6, PNPLA3, PFN3, ZNF8, SLC25A39, GPD1L, SPATA20, NTF4, ZBTB33,
WSB1, ITGB7, SPEM1, MAN2C1, OAS2, CAMTA1, IGFBP2, RSPH10B2, DGKD, SYT5, PHAX, MRPS10, CT62, SLC22A14, MIDEAS, FNDC8, ERBB3, CASKIN1, PAQR6, HCAR3, CYTOR, CFAP210, EFTUD2, DUSP16, FSTL3,
IL36RN, COMMD9, ZNF428, INHBA, TAF1C, PPP1R13L, TERB1, MLC1, CHAF1B, MAPKAP1, DRC8, UPP1, KIFC3, BAIAP2L2, CARF, ZNF487, LOC100192426, DLGAP1, SETD1B, PSD4, PSMD7, SPPL3, PBXIP1, C11orf86, ZNF423,
ERGIC1, LAMC2, GTF3C5, SSR4, SACK1G, GLI2, FNDC3B, SLC35H1, MIR1244-1, MRPL4, FLG2, ISOC2, HEMK1, SH3GL1, ARNT, NSFP1, LINC00482, CRADD, NDUFC2, DIXDC1, ZNF217, PDZRN3, SACM1L, SPATA24, NRGN,
CACNA1D, HHIP, GRB10, PLD3, MDS2, RSPH10B, ZNF790, GGACT, OLFML2A, NEIL1, MYH15, BTBD10, RAB5C, SBF1, EIF2B4, FKRP, MS4A15, SSR1, TWNK, TM9SF3, EPM2AIP1, PPM1G, TYSND1, INS-IGF2, ARG2,
DHX58, PLEKHA5, ABCA5, DNM1P35, TTLL5, MALT1, CFAP74, AAR2, AHCYL2, BUD31, VPS4B, TMEM135, PYCR2, KRT25, CLPB, SUFU, CHURC1, CRKL, RABGEF1, APOBEC2, ANKMY1, TNFRSF1A, CGB5, OGFOD3, SLC60A2,
STOML1, POM121, NTSR1, CPT2, PRNP, OSBPL2, SLC1A2, STAB2, ZNF789, MIR4290, GPS1, RBM7, CKMT2, SLC20A1, POLR1D, CGAS, MIR548J, CD52, TNXB, CELF3, DOCK1, CREB5, SLAMF9, FOXR1, TPTE2P3,
CTRL, CSRP3, MIR100, COPS7B, PPP5C, NRXN2, SGCG, LDAF1, LOC100131257, TLCD3A, SWI5, CCR10, DLX4, TBX1, IL3, MXI1, HNRNPM, EDEM2, SERPINB13, LRRC37BP1, PCDHGA1, PCDHGA9, DLD, TRH, GRK6,
ITPR2, RPS6, PPP1R9B, MIR26A1, SLC10A6, ABCG1, TAS1R2, PLEKHG5, ADGRG6, EPB41L5, SIX5, RADX, NUDT14, SLC71A3P, MARVELD1, SPIRE2, CEMP1, SPMIP8, OGA, FBN2, FAH, HNF1B, EXOC3L4, CELP, ALK,
TACC3, RNASE11, ASS1, RAB40C, PPP1R14B, NPFF, ANKRD39, PADI6, HEATR6, METTL3, MSH2, SOS1, OR6B2, KDM8, AGBL4, LHFPL6, NFIA, BTN2A1, TIMP3, GLIS1, GPR153, STXBP4, RERE, UBOX5, ZDHHC17,
SCN4A, GJD3, LRPAP1, ACACA, N4BP2L2, H3C7, TYMP, MIR1253, ALDH4A1, TNFRSF19, HRAS, SNX17, MIR550A1, PRR19, SPOCK1, PPIA, FGD6, LOC90784, MCOLN2, S1PR5, HAS3, PABPN1L, ATP1B1, CRCP, PCDHGA7,
SENP8, LRCH1, CHCHD5, FAM184B, ITCH, COL18A1-AS1, MEDAG, MIR3178, RAET1G, FLJ41941, KCTD10, TAF13, ALS2CL, C10orf62, DNAH3, SEC14L2, TLCD4, ZNHIT1, SOX10, SLC7A4, PDLIM3, ARMC8, MIR23B, LMBRD2, P2RX7,
RAB4A, MIR4298, LMO2, BARX2, LHX2, DDI2, PROM2, PITPNM1, DAP3, CORO2B, ADRM1, NAIP, CDT1, LDLRAP1, FLJ42351, PTCH1, NHEJ1, FASTKD4, ARMC10, HMCES, KCNK12, YARS1, POMT2, GNAT1, GET3,
TRMT112, OSBPL6, ANXA8, VILL, ZNF12, ZNF843, RALGPS1, LOC286238, CIB1, PRSS3, ARAP3, RAP1A, SPATC1, GLI4, FAM153B, MAP2K1, MIR4287, MBLAC2, RASGRF1, CHP2, FOXO1, DIP2A, CACNA1F, OCIAD1, DEDD,
SSH3, MFSD6, COA8, MAP7D1, BCL3, TMEM51, ARHGDIB, BICRAL, SNTN, SAXO4, JUND, ZNF414, TAMM41, EPB41L4B, EXOC3-AS1, TEAD4, FOLR3, ETF1, TRIR, FBLIM1, TMEM237, KRT71, ZNF589, SLC52A2, NOM1,
IRF2BP1, CGB7, DTD2, COXFA4L2, CASZ1, ASCC2, IRX2-DT, MTNAP1, POLR3D, FKBP10, SCARNA12, IQCN, CXCR5, DNAH7, C8orf74, HOXC4, POU2F2, LSM4, AFAP1, FARP1, CAV1, SERPINB3, MPPED1, TMPRSS4, MIR152,
AQP3, ERRFI1, DDHD2, SRPK3, RALGAPA2, ARFGEF3, SAMD14, PROK1, MACROH2A1, FDPSP2, PEX39, POP1, RCSD1, ZNF212, DCLK2, PRRX2, MOCOS, EXOC4, PAPPA2, ZNF543, TARBP2, SLC22A17, FHAD1, RPL10A, C12orf42,
SNORA37, HCLS1, SOX15, GAB2, DNM1L, PDZD4, COQ8B, C14orf132, S100B, ARMC5, MT1L, EMD, SNORD10, BRSK1, PLEKHA7, ITSN2, POLI, NOP53, PRUNE1, PAX7, TTC39A, TRAPPC3, CCDC81, TMEM131L, FBXO27,
CIDEA, STK33, KRT14, QPCT, VPS13A, SPEF1, BGLAP, AIFM3, NCALD, MPND, IL1A, CD38, MAP1LC3A, MCTS2, MOB3C, GNS, MIR4301, GPNMB, FGF7P6, PLOD1, GUCD1, IL18BP, STIM1, IFT46, LINC00339,
KCNJ5, PICSAR, HS6ST1, PTX4, TGFBR1, APBA2, SEMA3F, GTPBP1, LGALS2, SLC11A1, SMARCA4, CD58, MTCL1, PPIB, PYGM, MLLT11, FLYWCH1, ZCCHC4, UPK3BL1, OR51B4, CCT7, HCAR2, MIR548D2, PSG1, DSP,
DAAM1, ENTPD7, KDM2B, SLC25A17, ADRA1B, GHRHR, EFCAB11, PKHD1L1, SEC16B, MT2A, YY1AP1, ARHGAP1, OAS3, TSSK2, ABCC4, SPDYE2, SLX4IP, LOC642852, PFKFB4, ACP7, ITGB5, DNAI7, EVX2, NDUFB10, RAB11FIP5,
BPESC1, RAB18, RACGAP1, EFNA1, ANO9, RRP12, ZNF721, MIR200C, RMI2, HNRNPR, MRPL42P5, EGR1, RET, CLBA1, BTRC, ONECUT3, MAP4K3, NRCAM, CHLSN, NUBPL, OR10V1, MOV10L1, UQCC5, HACD2, SURF2,
MICB, HOMER2, NDUFA10, STAT1, TTLL1, DFFB, LRFN5, TTBK2, RNPEP, GABPB1, TSEN54, ATXN7, ATG10, GABPB1-IT1, LINC01599, PSRC1, DUSP3, OR5E1P, AP2S1, PRPF40B, NFE2, MYOT, NSUN5P2, P4HB, PSMB10,
RC3H1, SNORA38, EPAS1, SAMD4A, FLVCR1-DT, AMOT, HS1BP3, HOXC12, XRCC1, ESYT1, XRCC3, COG6, CD74, MTAP, ULK1, MROH1, PHYHIP, SLC39A6, S100A11, TDRD1, KLF6, DOCK10, OAS1, MR1, DEGS2,
CCDC106, HPS1, TNRC6C, RBM39, PLCD1, CTAGE4, NR0B1, GALNT18, FCGR2A, EMC7, SNORA48, EXOG, SIPA1L3, BAG6, ADGRF3, ZNF816, MIR548N, MDFI, MKNK1, NOC3L, TSPAN5, LYPD3, GLYCTK, PCDH9, TLR10,
GJB4, UBE2F, TMEM175, MAPK1, GPR143, CDH20, IGSF8, SNN, ZFP91-CNTF, PFDN4, FLRT2, SNORA38B, BCAR1, TMEM168, RB1, CEL, DMTN, MICA, KATNB1, SAMD5, PGLYRP3, ING5, FMN1, KCTD20, PISD,
SNORA66, PLIN5, MIR1206, PAQR5, OCEL1, SYT11, LLGL1, PLEKHO1, BAP1, PIGQ, SLC26A2, DAP, CHSY1, PACRG, SLC60A1, SLC25A5, SMPDL3B, TKFC, LRRC58, ASPRV1, PSG9, LINC00265, PDK2, UQCR10, HIP1R,
HOGA1, FAM215A, ANXA8L1, CA1, EID2, DIDO1, TBC1D2, ZNF853, SGIP1, DPY30, HNF4A, PKNOX1, LHPP, HEMK2, KIAA1549L, PKP4, SLC35A2, FETUB, FIS1, PIM2, ASTL, TPM1, ZBED8, NSDHL, SLC35F6,
NHLRC2, TFCP2, SEPHS2, AKR1B1, RELL1, NFAT5, SNTA1, LOC100128573, SLC25A47, ATE1, RPL7A, ENTREP1, ENSA, PFDN2, BANF1, ITGA9, UBALD2, NEK4, UGT1A8, VARS2, HS6ST3, IKBKB, LUC7L2, KDM2A, TRAPPC2L,
GPX8, C17orf78, TMEM204, SACK1H, IFI30, GLT8D1, NHSL3, CUL2, ABTB2, NIBAN2, POLR1G, TSC2, FBXL6, TGFB1I1, SMARCA2, TFEB, SNORA80A, NPTX1, PDIA6, CACHD1, TSHZ2, P3H4, SS18L1, B4GALT4, DLX2,
TMPRSS13, KDM4B, HCAR1, DNAL4, GLIS2, AHRR, BNIPL, LMTK2, SPAG17, TMIGD1, KIAA0232, SLIT2, ARL14EP, TRABD2A, CPSF4L, FAM89A, CDC42, CLDN10, ZFYVE27, TEX19, SPMAP1, SEMA6B, NLRP1, UPK3B, RTL10,
RTN4R, KSR1, ERAL1, NUAK2, STARD5, HOXD9, NUDCD3, ARHGAP11A, SLC4A7, LOC728323, HSPB1, VANGL1, POLR1B, MAB21L3, DDX52, PA2G4, HOOK2, GFAP, CCDC12, SCN5A, WNT10A, FEZ1, FAM89B, RIOK3, MARK4,
CCDC146, ALOX15B, TEKT5, CHADL, ARL4D, PIWIL1, LY6E-DT, RHBDF2, RPL5, RNASEL, MSRA, ERC2-IT1, TXLNA, MTMR1, BMP6, NRXN1, MLH1, TERF2, ADAMTS8, GRAP2, TRIM43B, TP63, ZSCAN5A, OTUD7A, TERC,
COX8A, CISH, TMEM164, VCF1, ZNF658B, LRRC10B, SPTBN2, BDKRB2, GFOD1, RNF215, CELA3A, ASCL2, TNK1, LAMP1, CD79B, RNU5E-1, ULBP2, CA12, PRM2, ARMC6, COMP, SPA17, CD82, UBA7, SNX27,
SH3BP5, SNAPC2, LAMB3, ACSBG1, CD46, ZBTB46, JMJD7-PLA2G4B, ETV3, ECI2, LMNTD2, CD68, MTX3, FLYWCH2, ASIC1, ZNF696, WDR90, SPTB, UMODL1, MIR4323, ZFP41, CLDN15, TEX2, MIR200B, ARID1B, CARD10,
DNAJC18, NYNRIN, CMKLR2, CYB561, TMEM165, TSC22D2, HOXD12, MIR639, USHBP1, NT5DC1, TRIM62, NME2P1, MTRNR2L8, GPATCH2L, DOT1L, CSK, BMERB1, SLC71A1, RAET1E, TANC1, CDH1, RPF2, GNB1L, PCDHGA4, EFS,
EPB41L1, ICMT, DTNA, ADAM12, DHX32, RBFOX1, LSAMP, SNORD36B, VSIG10, SORBS2, ATP6V1E1, LINC00304, RREB1, EPB41, ADNP, WDR91, GSG1, NDRG3, EHMT1, FAM181A-AS1, MIR939, THEM4, CAPS, PRDM6, RER1,
ARID5A, CCDC28A, ARHGAP10, SLC71A2, SLC34A1, DRGX, TXNRD1, TCERG1, CTDSPL, SMCP, CDON, ATP1A2, PSAP, TM7SF2, MIR1910, CCDC9B, ATRNL1, ISCU, PCDHGB3, HDAC5, CDH18, CKLF, TRIP13, MRPL28, ANKRD33B,
SNX29, WASL, MIR3188, WHAMM, SLC35F3, MT1E, GUCY2D, HID1, DNAAF3, CEMIP2, TSTD1, TNS1, CXCR2, ATP6V0C, CLCN7, RDH8, POC1A, SLC9A6, OST4, SIX3, SUPT20H, SEMA3G, RUFY4, NIT1, PCBP2,
PLEKHH3, DAPK2, TNK2, PREP, RASA4, RALA, KIF13A, GPATCH3, NFYA, KTN1, LYN, MIR451A, PADI3, SLC5A3, MIR187, LOC100130987, ACTR6, KCNJ9, CEACAM22P, TMEM52B, EIF3D, ITGB4, RGS16, DHX16, LOC283922,
OSMR, DYNLL2, CMTM8, MMP1, CEP85, SLC29A3, SLC7A7, BAG5, SLC47A2, MYOF, ADH1A, ATP8A2, GPER1, NPY4R, DGKA, SCG5, PRKRIP1, SYT15, SF1, POLR2A, PADI1, UBQLN2, TBL1XR1, HOTAIR, LOC100129931,
AGRP, SIRPB1, FBRSL1, TFDP2, TMEM258, DUOXA2, ESRRA, P2RX6P, LOC644172, LOC148709, PAK6-AS1, VPS37B, VSNL1, MIR602, H2BC9, TRIM8, CLDN16, NPHP4, TNIP1, MIR548H4, HIC2, INTU, IGSF3, PHOSPHO2, CELSR2,
AQP10, SLC23A2, SPRR4, IMMP2L, NHSL1-AS1, CKAP2, GTF3C1, CHTF8, SNHG9, MIR3150A, FLVCR2, MINDY2, USP31, KLF11, ZSCAN9, FOXI2, PDZD7, CAGE1, TMEM82, PTK2B, TLDC2, PPP1R27, H3C8, HMOX2, ARPC5L,
BEST3, VMAC, CBY1, RLBP1, ROPN1, HSD17B1, ESRRG, SH3PXD2B, EARS2, CHGA, TECR, GSC2, MAMDC2, ZKSCAN1, TMEM242, CZIB, THAP3, PKP3, CDC42EP4, ZDHHC11, C10orf120, RPS6KC1, PGK1, NEK6, NEB,
NSMCE4A, ZBTB48, SPACA6, MIR944, PHLDB3, TNR, ABCD4, NSD3, SIN3A, COL16A1, NUTM2A, RIPK4, TAGLN2, FGF17, FOXJ3, KRT13, ERC2, MT1M, SFN, RUNX1-IT1, FUT1, BBX, TBX4, SLC25A44, MYO10,
CHRNA2, TBXAS1, ANKRD34A, KIF23, SLC4A3, RPAIN, SNORA10, RNF44, ICE2, ST6GALNAC1, CD40, FTO, SLC25A34, MIR3138, MTA1, FAM217A, CAPRIN1, ABCA4, TADA2B, CYP21A2, DAGLB, GABPB2, CA7, CDHR1, EMILIN3,
C6orf89, PCSK6, GAMT, NGLY1, MIR4318, GGA1, MIR208A, CADM1, CPNE8, KRT19, LAMB1, CACNG5, ATG13, TRAIP, MIR1322, KCNJ10, RNF144B, SLC22A20P, OLFM2, ASB2, FLII, RBM33, BABAM1, NMRAL1, ZSCAN1,
LOC440173, PBDC1, IDH3A, GRIN3B, WDTC1, SYT2, SYTL2, ABHD15, LEFTY2, OTOP2, MPP7, IRF1, RAPGEF4, SH3RF2, ADGRA3, LEF1, TTC39C, AGRN, RBM4B, PIK3R2, PPIL6, WNT16, CUTC, BBOX1, TCF20,
PGAM5, PRKY, MIR608, BLOC1S3, SLC38A4, LYPD6B, CST6, LINC01547, LINC00479, TSN, MIMS2, ZNF281, STKLD1, EPS15L1, GALNS
